# TG(15:0/20:5(5Z,8Z,11Z,14Z,17Z)/18:1(11Z))

Organism: Homo sapiens
Source: Harmonizome dataset HMDB Metabolites of Enzymes
Set type: metabolite
Association: protein-metabolite associations by manual literature curation
Measurement: association by literature curation

Genes (34):
- CPT2 (carnitine palmitoyltransferase 2)
- PNLIPRP1 (pancreatic lipase related protein 1)
- APOA5 (apolipoprotein A5)
- MTTP (microsomal triglyceride transfer protein)
- DGAT2 (diacylglycerol O-acyltransferase 2)
- CES1 (carboxylesterase 1)
- MOGAT2 (monoacylglycerol O-acyltransferase 2)
- PLB1 (phospholipase B1)
- CEL (carboxyl ester lipase)
- LIPE (lipase E, hormone sensitive type)
- LIPA (lipase A, lysosomal acid type)
- CPT1A (carnitine palmitoyltransferase 1A)
- CD36 (CD36 molecule (CD36 blood group))
- LIPF (lipase F, gastric type)
- P4HB (prolyl 4-hydroxylase subunit beta)
- LIPG (lipase G, endothelial type)
- DGAT1 (diacylglycerol O-acyltransferase 1)
- CPT1B (carnitine palmitoyltransferase 1B)
- APOC3 (apolipoprotein C3)
- APOA1 (apolipoprotein A1)
- PNPLA4 (patatin like domain 4, phospholipase and triacylglycerol lipase)
- SLC27A1 (solute carrier family 27 member 1)
- MGLL (monoglyceride lipase)
- APOE (apolipoprotein E)
- PNLIP (pancreatic lipase)
- PNLIPRP2 (pancreatic lipase related protein 2 (gene/pseudogene))
- APOB (apolipoprotein B)
- APOA4 (apolipoprotein A4)
- LPL (lipoprotein lipase)
- MOGAT1 (monoacylglycerol O-acyltransferase 1)
- CETP (cholesteryl ester transfer protein)
- PNPLA3 (patatin like domain 3, 1-acylglycerol-3-phosphate O-acyltransferase)
- LIPC (lipase C, hepatic type)
- MOGAT3 (monoacylglycerol O-acyltransferase 3)

Link: http://www.hmdb.ca/metabolites/HMDB43722
